Organism: Homo sapiens
Source: Enrichr library Pfam Domains 2019
Set type: genes whose proteins contain a domain or belong to a family
Resource: https://pfam.xfam.org/

Genes (38):
- WWC2 (WW and C2 domain containing 2)
- FNBP4 (formin binding protein 4)
- ARHGAP27 (Rho GTPase activating protein 27)
- PIN1P1 (peptidylprolyl cis/trans isomerase, NIMA-interacting 1 pseudogene 1)
- WWTR1 (WW domain containing transcription regulator 1)
- APBB1 (amyloid beta precursor protein binding family B member 1)
- HECW2 (HECT, C2 and WW domain containing E3 ubiquitin protein ligase 2)
- MAGI3 (membrane associated guanylate kinase, WW and PDZ domain containing 3)
- WWOX (WW domain containing oxidoreductase)
- WAC (WW domain containing adaptor with coiled-coil)
- TCERG1 (transcription elongation regulator 1)
- PLEKHA5 (pleckstrin homology domain containing A5)
- STXBP4 (syntaxin binding protein 4)
- SMURF2 (SMAD specific E3 ubiquitin protein ligase 2)
- YAP1 (Yes1 associated transcriptional regulator)
- WWC1 (WW and C2 domain containing 1)
- PCIF1 (phosphorylated CTD interacting factor 1)
- NEDD4 (NEDD4 E3 ubiquitin protein ligase)
- MAGI2 (membrane associated guanylate kinase, WW and PDZ domain containing 2)
- PRPF40A (pre-mRNA processing factor 40A)
- HECW1 (HECT, C2 and WW domain containing E3 ubiquitin protein ligase 1)
- MAGI1 (membrane associated guanylate kinase, WW and PDZ domain containing 1)
- PRPF40B (pre-mRNA processing factor 40B)
- GAS7 (growth arrest specific 7)
- UTRN (utrophin)
- NEDD4L (NEDD4 like E3 ubiquitin protein ligase)
- APBB2 (amyloid beta precursor protein binding family B member 2)
- PIN1 (peptidylprolyl cis/trans isomerase, NIMA-interacting 1)
- SAV1 (salvador family WW domain containing protein 1)
- BAG3 (BAG cochaperone 3)
- SETD2 (SET domain containing 2, histone lysine methyltransferase)
- ITCH (itchy E3 ubiquitin protein ligase)
- SMURF1 (SMAD specific E3 ubiquitin protein ligase 1)
- WWP2 (WW domain containing E3 ubiquitin protein ligase 2)
- DRP2 (dystrophin related protein 2)
- WBP4 (WW domain binding protein 4)
- WWP1 (WW domain containing E3 ubiquitin protein ligase 1)
- DMD (dystrophin)

Gene set: WW
